Gene set: GBE1
Species: Homo sapiens
Database: Harmonizome dataset Pathway Commons Protein-Protein Interactions
Description: glucan (1,4-alpha-), branching enzyme 1. The protein encoded by this gene is a glycogen branching enzyme that catalyzes the transfer of alpha-1,4-linked glucosyl units from the outer end of a glycogen chain to an alpha-1,6 position on the same or a neighboring glycogen chain. Branching of the chains is essential to increase the solubility of the glycogen molecule and, consequently, in reducing the osmotic pressure within cells. Highest level of this enzyme are found in liver and muscle. Mutations in this gene are associated with glycogen storage disease IV (also known as Andersen's disease). [provided by RefSeq, Jul 2008] (NCBI Entrez Gene Database, 2632)
Link: http://www.ncbi.nlm.nih.gov/gene/2632
Set type: interacting protein
Association: protein-protein associations from low-throughput or high-throughput protein-protein interaction data
Measurement: association by data aggregation

Genes (121):
- PIP (prolactin induced protein)
- IQGAP1 (IQ motif containing GTPase activating protein 1)
- RAC2 (Rac family small GTPase 2)
- COPG2 (coat protein complex I subunit gamma 2)
- TRDMT1 (tRNA aspartic acid methyltransferase 1)
- PLA2G4A (phospholipase A2 group IVA)
- MYL12B (myosin light chain 12B)
- MYO1D (myosin ID)
- PRMT6 (protein arginine methyltransferase 6)
- PGD (phosphogluconate dehydrogenase)
- PFKM (phosphofructokinase, muscle)
- SNX2 (sorting nexin 2)
- BZW1 (basic leucine zipper and W2 domains 1)
- SPTAN1 (spectrin alpha, non-erythrocytic 1)
- GYG1 (glycogenin 1)
- GET3 (guided entry of tail-anchored proteins factor 3, ATPase)
- RAB8A (RAB8A, member RAS oncogene family)
- SUMO2 (small ubiquitin like modifier 2)
- KIF5B (kinesin family member 5B)
- SEPTIN2 (septin 2)
- SEPTIN11 (septin 11)
- ACTR1A (actin related protein 1A)
- MYL12A (myosin light chain 12A)
- SAR1B (secretion associated Ras related GTPase 1B)
- RHOC (ras homolog family member C)
- SRP68 (signal recognition particle 68)
- ANXA6 (annexin A6)
- RAB1A (RAB1A, member RAS oncogene family)
- CLTC (clathrin heavy chain)
- DOCK1 (dedicator of cytokinesis 1)
- SORBS1 (sorbin and SH3 domain containing 1)
- PITPNB (phosphatidylinositol transfer protein beta)
- NUDC (nuclear distribution C, dynein complex regulator)
- FLNC (filamin C)
- SEPTIN7 (septin 7)
- LDHA (lactate dehydrogenase A)
- APOL2 (apolipoprotein L2)
- CSE1L (chromosome segregation 1 like)
- S100A9 (S100 calcium binding protein A9)
- ARF4 (ARF GTPase 4)
- EPHB3 (EPH receptor B3)
- RAB11A (RAB11A, member RAS oncogene family)
- SRP14 (signal recognition particle 14)
- TKFC (triokinase and FMN cyclase)
- UBD (ubiquitin like modifier D)
- PHACTR4 (phosphatase and actin regulator 4)
- ACTG1 (actin gamma 1)
- COPZ1 (coat protein complex I subunit zeta 1)
- ANXA11 (annexin A11)
- CAPZA1 (capping actin protein of muscle Z-line subunit alpha 1)
- MYH9 (myosin heavy chain 9)
- LIMS1 (LIM zinc finger domain containing 1)
- RAC1 (Rac family small GTPase 1)
- NEDD8 (NEDD8 ubiquitin like modifier)
- DOCK5 (dedicator of cytokinesis 5)
- VSNL1 (visinin like 1)
- ARF1 (ARF GTPase 1)
- PFKP (phosphofructokinase, platelet)
- ARPC3 (actin related protein 2/3 complex subunit 3)
- CAND1 (cullin associated and neddylation dissociated 1)
- RAB7A (RAB7A, member RAS oncogene family)
- CD9 (CD9 molecule)
- STX7 (syntaxin 7)
- ELAVL1 (ELAV like RNA binding protein 1)
- PFKL (phosphofructokinase, liver type)
- SPTBN1 (spectrin beta, non-erythrocytic 1)
- SSRP1 (structure specific recognition protein 1)
- HLA-A (major histocompatibility complex, class I, A)
- AKR7A2 (aldo-keto reductase family 7 member A2)
- ADD1 (adducin 1)
- ACTB (actin beta)
- CFL1 (cofilin 1)
- AP3S1 (adaptor related protein complex 3 subunit sigma 1)
- SLK (STE20 like kinase)
- MX1 (MX dynamin like GTPase 1)
- RAB5C (RAB5C, member RAS oncogene family)
- GYS2 (glycogen synthase 2)
- TRIM28 (tripartite motif containing 28)
- MYH14 (myosin heavy chain 14)
- RACK1 (receptor for activated C kinase 1)
- KPNB1 (karyopherin subunit beta 1)
- GYG2 (glycogenin 2)
- IQGAP2 (IQ motif containing GTPase activating protein 2)
- G3BP1 (G3BP stress granule assembly factor 1)
- EPB41 (erythrocyte membrane protein band 4.1)
- GYS1 (glycogen synthase 1)
- MYL6B (myosin light chain 6B)
- CDC42BPB (CDC42 binding protein kinase beta)
- ILF3 (interleukin enhancer binding factor 3)
- SUMO1 (small ubiquitin like modifier 1)
- ACTN1 (actinin alpha 1)
- VPS4B (vacuolar protein sorting 4 homolog B)
- ANXA4 (annexin A4)
- WASF2 (WASP family member 2)
- SERPINH1 (serpin family H member 1)
- ANXA1 (annexin A1)
- VTA1 (vesicle trafficking 1)
- CDC42 (cell division cycle 42)
- HNF4A (hepatocyte nuclear factor 4 alpha)
- ANXA7 (annexin A7)
- HNF1A (HNF1 homeobox A)
- RAB5B (RAB5B, member RAS oncogene family)
- MSN (moesin)
- RAB5A (RAB5A, member RAS oncogene family)
- SRP72 (signal recognition particle 72)
- NAP1L4 (nucleosome assembly protein 1 like 4)
- COPB1 (coat protein complex I subunit beta 1)
- UBC (ubiquitin C)
- FLNB (filamin B)
- EPB41L2 (erythrocyte membrane protein band 4.1 like 2)
- MYL6 (myosin light chain 6)
- CST4 (cystatin S)
- AP2A2 (adaptor related protein complex 2 subunit alpha 2)
- DNM2 (dynamin 2)
- CLINT1 (clathrin interactor 1)
- SEPTIN9 (septin 9)
- AP1B1 (adaptor related protein complex 1 subunit beta 1)
- FLNA (filamin A)
- KIF5A (kinesin family member 5A)
- MARCKS (myristoylated alanine rich protein kinase C substrate)
- EZR (ezrin)
